Disease: bulimia nervosa
Species: Danio rerio
Database: Alliance of Genome Resources disease annotations
Description: An eating disorder characterized by the restraining of food intake for a period of time followed by an over intake or binging period that results in feelings of guilt and low self-esteem.
Identifier: DOID:12129
Synonyms: BN; hyperorexia nervosa
Parent terms: is a eating disorder; is a Bulimia
Evidence codes: IEA electronic annotation

Associated genes (2):
- comta (catechol-O-methyltransferase a): implicated via orthology, IEA based on COMT (Hsa)
- comtb (catechol-O-methyltransferase b): implicated via orthology, IEA based on COMT (Hsa)
